T cell differentiation via ITK and PKC (M18)
Homo sapiens, Blood transcription modules (Li and others, 2014)

Genes (11):
SIRPG, ABLIM1, ETS1, PRKCQ, FASLG, BCL2, PRKCH, ITK, SPOCK2, ITM2A, SH2D1A
